Relations of Homo sapiens PTP4A2 in curated interaction databases, through Pathway Commons

PTP4A2 interacts with ADSL (BioGRID) [PMID 28675297]; AHCYL1 (BioGRID) [PMID 28675297]; AKAP8L (BioGRID) [PMID 36300783]; ANKRD52 (BioGRID) [PMID 28675297]; ATF7 (HPRD) [PMID 14643450]; ATP6V1A (BioGRID) [PMID 36300783]; ATP6V1B2 (BioGRID) [PMID 36300783]; ATP6V1C1 (BioGRID) [PMID 36300783]; ATP6V1D (BioGRID) [PMID 36300783]; ATP6V1E1 (BioGRID) [PMID 36300783]; ATP6V1F (BioGRID) [PMID 36300783]; ATP6V1G1 (BioGRID) [PMID 36300783]; ATXN7L3B (BioGRID) [PMID 27432908]; BLOC1S1 (BioGRID) [PMID 36300783]; BLOC1S2 (BioGRID) [PMID 36300783]; BLOC1S5 (BioGRID) [PMID 36300783]; BLOC1S6 (BioGRID) [PMID 36300783]; BRICD5 (BioGRID) [PMID 33961781]; CAPN2 (BioGRID) [PMID 28675297]; CARS1 (BioGRID) [PMID 36300783]; CLNS1A (BioGRID) [PMID 28675297]; CNNM1 (IntAct/BioGRID) [PMID 28330616, 28514442, 32296183, 33961781]; CNNM2 (IntAct/BioGRID) [PMID 27432908, 28330616, 28514442, 28675297, 33961781]; CNNM3 (IntAct/BioGRID) [PMID 17353931, 24632616, 27432908, 28330616, 28675297, 33961781]; CNNM4 (IntAct/BioGRID) [PMID 17353931, 27432908, 27880917, 28330616, 28514442, 28675297 and 1 more].
PTP4A2 interacts with CYP8B1 (IntAct/BioGRID) [PMID 28514442]; DHX15 (BioGRID) [PMID 36300783]; DUSP22 (BioGRID) [PMID 36300783]; EFL1 (IntAct/BioGRID) [PMID 28514442, 33961781]; EPHB2 (IntAct) [PMID 17353931]; EWSR1 (BioGRID) [PMID 36300783]; FHL3 (BioGRID) [PMID 27432908]; FLAD1 (BioGRID) [PMID 28675297]; FMN2 (IntAct/BioGRID) [PMID 28514442, 33961781]; FNTA (IntAct/BioGRID) [PMID 17353931, 28675297, 33961781]; FNTB (IntAct/BioGRID) [PMID 17353931, 28675297]; FXR1 (BioGRID) [PMID 28675297]; GADD45GIP1 (BioGRID) [PMID 27432908]; GNB4 (IntAct/BioGRID) [PMID 27880917]; GOSR1 (BioGRID) [PMID 36300783]; GOSR2 (BioGRID) [PMID 36300783]; GPAA1 (IntAct/BioGRID) [PMID 28514442, 33961781]; HSP90AA1 (BioGRID) [PMID 36300783]; HSP90AB1 (BioGRID) [PMID 36300783]; JMJD4 (BioGRID) [PMID 28675297]; KXD1 (BioGRID) [PMID 36300783]; LAMP1 (BioGRID) [PMID 36300783]; LAMP2 (BioGRID) [PMID 36300783]; LAMTOR1 (BioGRID) [PMID 36300783]; LAMTOR2 (BioGRID) [PMID 36300783].
PTP4A2 interacts with LAMTOR3 (BioGRID) [PMID 36300783]; LAMTOR5 (BioGRID) [PMID 36300783]; MAPK1 (BioGRID) [PMID 28675297]; MAPK14 (BioGRID) [PMID 28675297]; MCMBP (BioGRID) [PMID 28675297]; MLH1 (IntAct) [PMID 20706999]; MPO (BioGRID) [PMID 36300783]; NAPA (BioGRID) [PMID 36300783]; NAPG (BioGRID) [PMID 36300783]; PAICS (BioGRID) [PMID 28675297]; PCDHB5 (IntAct/BioGRID) [PMID 28514442, 33961781]; PLCG1 (BioGRID) [PMID 28675297]; PLEKHA4 (BioGRID) [PMID 31091453]; PON2 (IntAct/BioGRID) [PMID 26186194, 28514442]; PRDX3 (BioGRID) [PMID 27432908]; PRDX4 (BioGRID) [PMID 27432908]; PRKAA1 (BioGRID) [PMID 28675297]; PRMT1 (BioGRID) [PMID 28675297]; PSMC5 (IntAct/BioGRID) [PMID 28330616]; PTP4A1 (IntAct/BioGRID) [PMID 17353931, 28330616, 28514442, 28675297, 33961781, 36300783]; PTP4A3 (IntAct/BioGRID) [PMID 27432908, 28330616, 28514442, 33961781]; RABGGTB (IntAct/BioGRID/HPRD) [PMID 11447212, 26186194, 28514442, 33961781]; RIGI (BioGRID) [PMID 32513696]; RPL18A (BioGRID) [PMID 27432908]; RPL22L1 (BioGRID) [PMID 27432908].
PTP4A2 interacts with RPS19BP1 (BioGRID) [PMID 27432908]; SEC22B (BioGRID) [PMID 36300783]; SF3A3 (BioGRID) [PMID 28675297]; SNAP23 (BioGRID) [PMID 36300783]; SNAP29 (BioGRID) [PMID 36300783]; SNAPIN (BioGRID) [PMID 36300783]; SPAG9 (BioGRID) [PMID 28675297]; SPTAN1 (IntAct/BioGRID) [PMID 27880917]; SPTBN1 (IntAct/BioGRID) [PMID 27880917]; STX12 (BioGRID) [PMID 36300783]; STX16 (BioGRID) [PMID 36300783]; STX17 (BioGRID) [PMID 36300783]; STX2 (BioGRID) [PMID 36300783]; STX3 (BioGRID) [PMID 36300783]; STX4 (BioGRID) [PMID 36300783]; STX5 (BioGRID) [PMID 36300783]; STX6 (BioGRID) [PMID 36300783]; STX7 (BioGRID) [PMID 36300783]; STX8 (BioGRID) [PMID 36300783]; STXBP1 (BioGRID) [PMID 36300783]; TARBP2 (BioGRID) [PMID 27432908]; TNFAIP8 (IntAct/BioGRID) [PMID 17353931]; TRIM25 (BioGRID) [PMID 29117863]; TRIM26 (BioGRID) [PMID 28675297]; UGGT1 (BioGRID) [PMID 28675297].
PTP4A2 interacts with UNK (BioGRID) [PMID 25737280]; USF2 (IntAct/BioGRID) [PMID 17353931]; USP11 (IntAct/BioGRID) [PMID 28330616, 28675297]; USP47 (BioGRID) [PMID 28675297]; VAMP3 (BioGRID) [PMID 36300783]; VAMP8 (BioGRID) [PMID 36300783]; VCP (BioGRID) [PMID 36300783]; VTI1A (BioGRID) [PMID 36300783]; VTI1B (BioGRID) [PMID 36300783]; WIPF2 (BioGRID) [PMID 36300783]; ZNF449 (BioGRID) [PMID 36300783].